Organism: Homo sapiens
Source: Harmonizome dataset DisGeNET Gene-Disease Associations
Set type: disease
Association: gene-disease associations curated from genetic association studies
Measurement: genetic association by data aggregation from genome-wide association and other genetic association studies

Genes (7):
CLDN7, ABCB6, CLDN1, SEMA6A, MAL, IGF1, BDNF

Set: Chronic Cerebrovascular Accident
Link: https://www.disgenet.org/browser/0/1/0/C3536593
